Organism: Nakaseomyces glabratus CBS 138
Source: Gene Ontology annotations
Aspect: biological process
Evidence codes: IEA electronic annotation

Genes annotated directly (1):
- CAGL0M02189g: acts upstream of or within, IEA

GO term: protein transport along microtubule to cell tip
The movement of a protein along a microtubule to the cell-tip, mediated by motor proteins.
Identifier: GO:0099117
Parent terms: is a protein transport along microtubule; is a protein localization to cell tip
